Organism: Xenopus laevis
Source: Gene Ontology annotations
Aspect: molecular function
Evidence codes: IEA electronic annotation

Genes annotated directly: enables, IEA (5):
arhgdia.L, arhgdib.L, arhgdib.S, arhgdig.L, arhgdig.S

GO term: Rho GDP-dissociation inhibitor activity
Prevents the dissociation of GDP from the small GTPase Rho, thereby preventing GTP from binding.
Identifier: GO:0005094
Parent terms: is a GDP-dissociation inhibitor activity
